Organism: Schizosaccharomyces pombe
Source: Gene Ontology annotations
Aspect: biological process
Evidence codes: IBA biological aspect of ancestor

Genes annotated directly (1):
- dfr1 (dihydrofolate reductase/ lysophospholipase fusion protein Dfr1): involved in, IBA

Further genes annotated to more specific terms (7):
- abz1 (para-aminobenzoate synthase)
- abz2 (4-amino-4-deoxychorismate lyase)
- ade9 (trifunctional formate-tetrahydrofolate ligase/methenyltetrahydrofolate cyclohydrolase/methylenetetrahydrofolate dehydrogenase)
- fol1 (dihydropteroate synthase)
- fol2 (GTP cyclohydrolase)
- mtd1 (methylenetetrahydrofolate reductase)
- thf1 (C1-5,6,7,8-tetrahydrofolate (THF) synthase, trifunctional enzyme Thf1)

GO term: folic acid metabolic process
The chemical reactions and pathways involving folic acid, pteroylglutamic acid. Folic acid is widely distributed as a member of the vitamin B complex and is essential for the synthesis of purine and pyrimidines.
Identifier: GO:0046655
Synonyms: folate metabolic process; folate metabolism; folic acid metabolism; vitamin B9 metabolic process; vitamin B9 metabolism; vitamin M metabolic process
Parent terms: is a folic acid-containing compound metabolic process; is a dicarboxylic acid metabolic process
Child terms with annotated genes: folic acid biosynthetic process (7)
